# positive regulation of semaphorin-plexin signaling pathway

Organism: Drosophila melanogaster
Source: Gene Ontology annotations
Aspect: biological process
Evidence codes: IGI genetic interaction

Any process that activates or increases the frequency, rate or extent of semaphorin-plexin signaling pathway.

Genes annotated directly (1):
- trol (terribly reduced optic lobes): involved in, IGI with Sema1a PMID:23028146; IGI with PlexA PMID:23028146

Identifier: GO:2001262
Synonyms: positive regulation of semaphorin-plexin signalling pathway
Parent terms: is a positive regulation of signal transduction; is a regulation of semaphorin-plexin signaling pathway
Regulates: positively regulates semaphorin-plexin signaling pathway
